# increased susceptibility to graft versus host disease

Organism: Mus musculus (genes given as human orthologs)
Source: Harmonizome dataset MPO Gene-Phenotype Associations
Set type: phenotype
Association: gene-phenotype associations from phenotyping studies of knockout mice
Measurement: association by various assays depending on phenotype

greater likelihood of developing clinical symptoms of anorexia, diarrhea, loss of hair, leukopenia, thrombocytopenia, growth retardation, and eventual death brought about by the a graft versus host reaction, which is an immunological attack mounted by a graft against the host because of tissue incompatibility when immunologically competent cells are transplanted to an immunologically incompetent host (Mammalian Phenotype Ontology, MP_0005672)

Genes (2):
IFNGR1, LILRB4

Link: http://www.informatics.jax.org/searches/Phat.cgi?id=MP:0005672
